Gene list: PMC2987484__F1
Species: Homo sapiens
Database: Harmonizome dataset PFOCR Pathway Figure Associations 2024
Description: Pathway analysis on differentially expressed genes (Pathway Figure Optical Character Recognition, )
Study: PMC2987484
Link: https://pfocr.wikipathways.org/figures/PMC2987484__F1.html
Set type: pathway
Association: protein-pathway associations extracted from figures in published literature
Measurement: association by literature curation

Genes (44):
APP, BACE2, CCKBR, CDC42EP4, CHRM3, DRD2, EFNA1, FMO2, FOS, FYN, GPR3, GPX5, GPX7, GSTK1, HTR2A, LIMK1, MAG, MAK, MEIS2, MGMT, MME, MPHOSPH6, NEFH, PCDH7, PCSK1,
PDE1B, PGF, PTP4A2, PTPN5, RAB15, RPL21, S100A2, SLIT2, SMARCA4, SPP1, SPRY4, SST, STK32C, TAC1, TACSTD2, THOP1, TNF, UCHL1, USP24
